positive regulation of clathrin-dependent endocytosis (GO:2000370)
Drosophila melanogaster, FlyEnrichr library GO Biological Process 2018

Set type: genes annotated to a Gene Ontology biological process

Genes (10):
- Cad99C (Cadherin 99C)
- Nrx-1 (Neurexin 1)
- BicD (Bicaudal D)
- lap (like-AP180)
- inaC (inactivation no afterpotential C)
- norpA (no receptor potential A)
- Ppt1 (Palmitoyl-protein thioesterase 1)
- CASK (CASK)
- mnb (minibrain)
- Pkc53E (Protein C kinase 53E)
